Relations of Saccharomyces cerevisiae NPT1 in curated interaction databases, through Pathway Commons

NPT1 interacts with ESS1 (IntAct/BioGRID) [PMID 16606443]; FPR2 (IntAct) [PMID 16554755]; NMD3 (IntAct) [PMID 16554755]; PTK2 (BioGRID) [PMID 16319894]; RPN2 (IntAct) [PMID 16554755]; SEM1 (IntAct/BioGRID) [PMID 16554755]; SKP1 (IntAct) [PMID 16554755]; SSA1 (IntAct) [PMID 19536198].